# acidosis

Organism: Mus musculus
Source: Mouse Genome Informatics, Mammalian Phenotype annotations of single-gene genotypes

a pathological state characterized by an increase in the hydrogen ion concentration in tissues and blood caused by an decrease in the concentration of alkaline compounds, or by a increase in the concentration of acidic compounds or carbon dioxide to the body fluids

Genes whose perturbation gives this phenotype (13):
- Atp6v0a4 (ATPase, H+ transporting, lysosomal V0 subunit A4): Atp6v0a4<tm1.1Fekf>/Atp6v0a4<tm1.1Fekf> PMID:22872862; Atp6v0a4<tm1.1Fekf>/Atp6v0a4<+> PMID:22872862
- Atp6v1b1 (ATPase, H+ transporting, lysosomal V1 subunit B1): Atp6v1b1<tm1Choo>/Atp6v1b1<tm1Choo> PMID:16174750
- Edn2 (endothelin 2): Edn2<tm1Ywa>/Edn2<tm1Ywa> PMID:23676500
- Ercc1 (excision repair cross-complementing rodent repair deficiency, complementation group 1): Ercc1<tm1Jhjh>/Ercc1<tm1Jhjh> PMID:17183314
- Gpr4 (G protein-coupled receptor 4): Gpr4<tm1Mglg>/Gpr4<tm1Mglg> PMID:26068853
- Hbb-b1 (hemoglobin, beta adult major chain): Hbb-b1<tm1Shs>/Hbb-b1<+> PMID:12458204
- Mmut (methylmalonyl-Coenzyme A mutase): Mmut<tm1.1Mrb>/Mmut<tm1.1Mrb> PMID:27519416; Mmut<tm1Pai>/Mmut<tm1.1Mrb> PMID:27519416
- Oxct1 (3-oxoacid CoA transferase 1): Oxct1<tm1a(KOMP)Wtsi>/Oxct1<tm1a(KOMP)Wtsi> PMID:21209089
- Rhcg (Rh family C glycoprotein): Rhcg<tm1Ibmm>/Rhcg<tm1Ibmm> PMID:19020613; Rhcg<tm1Tigm>/Rhcg<+> PMID:23281477; Rhcg<tm1Tigm>/Rhcg<tm1Tigm> PMID:23281477
- Slc4a4 (solute carrier family 4 (anion exchanger), member 4): Slc4a4<tm1Ges>/Slc4a4<tm1Ges> PMID:17192275; Slc4a4<tm1.1Slin>/Slc4a4<tm1.1Slin> PMID:21228764; Slc4a4<tm1.1Slin>/Slc4a4<+> PMID:21228764
- Sod2 (superoxide dismutase 2, mitochondrial): Sod2<tm1Cje>/Sod2<tm1Cje> PMID:11677043
- Tmem38b (transmembrane protein 38B): Tmem38b<tm1Hta>/Tmem38b<tm1Hta> PMID:19515693
- Wnk4 (WNK lysine deficient protein kinase 4): Wnk4<tm1Suc>/Wnk4<+> PMID:17488636

Further genes annotated to more specific terms (17):
Slc12a1, Kcnj1, mt-Nd6, Slc26a7, Slc4a1, Ren1, Insr, Ca2, Slc4a5, Cul3, Foxi1, Hacd2, Hprt1, Klhl3, Nos1, Slc12a7, Slc9a3

Identifier: MP:0003031
Parent terms: is a abnormal pH regulation
Child terms with annotated genes: renal tubular acidosis (9); respiratory acidosis (1); metabolic acidosis (13); ketoacidosis (2)
